Organism: Mus musculus
Source: Mouse Genome Informatics, Mammalian Phenotype annotations of single-gene genotypes

Genes whose perturbation gives this phenotype (2):
- Espn (espin): Espn<tm1Pgg>/Espn<tm1Pgg> PMID:26926603
- Grxcr1 (glutaredoxin, cysteine rich 1): Grxcr1<pi-tde>/Grxcr1<pi-tde> PMID:12405956

Phenotype: thin vestibular hair cell stereocilia
reduced thickness of the nonmotile, actin-filled specialized microvilli (stereocilia) which are normally arrayed on vestibular hair cells in a staircase-like pattern
Identifier: MP:0004519
Parent terms: is a abnormal vestibular hair cell stereociliary bundle morphology
